GO term: positive regulation of non-motile cilium assembly
Species: Macaca mulatta
Database: Gene Ontology annotations
Description: Any process that activates or increases the frequency, rate or extent of non-motile cilium assembly.
Identifier: GO:1902857
Parent terms: is a positive regulation of cilium assembly; is a regulation of non-motile cilium assembly
Regulates: positively regulates non-motile cilium assembly
Aspect: biological process
Evidence codes: IEA electronic annotation

Genes annotated directly (3):
- SEPTIN7 (septin 7): involved in, IEA
- SEPTIN9 (septin 9): involved in, IEA
- CEP135 (centrosomal protein 135): involved in, IEA
